GO term: nucleolus organization
Species: Rattus norvegicus
Database: Gene Ontology annotations
Description: A process that is carried out at the cellular level which results in the assembly, arrangement of constituent parts, or disassembly of the nucleolus.
Identifier: GO:0007000
Synonyms: nucleolus organisation
Parent terms: is a nucleus organization
Child terms with annotated genes: nucleologenesis (2); nucleolar chromatin organization (9)
Aspect: biological process
Evidence codes: IEA electronic annotation; IMP mutant phenotype; ISO sequence orthology

Genes annotated directly (7):
- Actr6 (actin related protein 6): involved in, ISO
- Nolc1 (nucleolar and coiled-body phosphoprotein 1): acts upstream of or within, ISO
- Pes1 (pescadillo ribosomal biogenesis factor 1): acts upstream of or within, ISO
- Rps19 (ribosomal protein S19): involved in, ISO
- Rrn3 (RNA polymerase I transcription factor RRN3): acts upstream of or within, ISO
- Usp36 (ubiquitin specific peptidase 36): involved in, IEA; ISO
- Zfp354a (zinc finger protein 354A): involved in, IMP PMID:10075651

Further genes annotated to more specific terms (11):
- Baz2a (bromodomain adjacent to zinc finger domain, 2A)
- Bend3 (BEN domain containing 3)
- Ddx11 (DEAD/H-box helicase 11)
- Emg1 (EMG1 N1-specific pseudouridine methyltransferase)
- Polr1b (RNA polymerase I subunit B)
- Rrp8 (ribosomal RNA processing 8)
- Sirt1 (sirtuin 1)
- Sirt2 (sirtuin 2)
- Smarca5 (SNF2 related chromatin remodeling ATPase 5)
- Suv39h1 (SUV39H1 histone lysine methyltransferase)
- Ubtf (upstream binding transcription factor)
